# THAP11 (THAP domain containing 11)

Organism: Homo sapiens
Source: ChEA3 tissue library, all tissues
Content: genes co-expressed with the factor in samples of this tissue

Co-expressed genes (300):
AVP, IMP3, MAF1, C11orf68, OAZ1, ZDHHC1, SLC39A3, TRIM80P, PDF, SNRPB, LEMD2, FAM89B, ZNF524, PFKL, AC003989.4, RPL29, YDJC, MEPCE, C1QBP, SLC25A6, ORAI1, PTBP1, UBL4A, RPS2P5, TEAD4,
IFRD2, PRAMEF4, H2AX, ZSCAN5B, TELO2, MRPS34, IRF2BP1, DDX11L2, TMEM109, GRWD1, PRAMEF25, MBD3L2, CALHM6, RPL8, ARMC7, ARPC1B, SART1, PCBP1, NELFB, PRAMEF11, PPP4C, CCDC86, MBD3L3, PTPRCAP, ATAD3A,
PRAMEF5, PRCC, SSNA1, JTB, RPS5, RPL18, STUB1, ARL6IP4, PRAMEF22, CTB-25J19.1, KLF16, RNPS1, MYBL2, ECEL1P1, RPUSD1, HASPIN, PRAMEF15, FRAT2, NOP53, NR1H2, RAB5IF, BORCS8-MEF2B, RP11-195F19.29, LEUTX, MRPL12,
TRIM28, RBM42, TAGLN2, OR2B11, PRAMEF14, ZFP36L2, SF3B4, NDOR1, SLC10A3, TMEM115, DUXA, E2F1, PPP1CA, TALDO1, MRPL4, GRK6, UBE2S, PPAN, SMARCD2, CDIPT, DDX11L9, FOXR1, PPP6R1, HNRNPCL2, PRMT1,
TMEM250, CSK, DOK1, SRM, EGLN2, TWNK, PYCR2, RAVER1, LKAAEAR1, RPL10, PYGO2, MAZ, MCM5, WDR46, HNRNPF, ADISSP, SNRPA, TRMT61A, FBL, POLR2E, UCK1, RP11-88I21.1, RCC2, GTF3A, TUFM,
CDC34, PRAMEF19, RALY, ARAF, PTGS1, DIPK1B, RILP, PRAMEF6, DCAF15, ZNF280A, TMEM203, EIF5A, MPL, APRT, SHKBP1, NCLN, EIF3G, GTPBP6, NOB1, GET3, HNRNPAB, WDR5, FLOT2, MYBBP1A, RNF126,
PRAMEF18, GP9, CTDNEP1, MAP3K11, CYC1, U2AF2, PTGES2, MGME1, RPS2, DDX54, PHB2, NME2, RGS10, STRN4, UBTF, PTCRA, AURKAIP1, EGFL7, MRPL16, TUBA8, ISOC2, TOMM40, ALKBH6, MFNG, ZNF672,
GPX4, PRELID1, DDX39A, RP11-578F21.9, DENND1C, EMID1, SLC19A1, INTS5, AQP10, MAX, TMEM201, ADRM1, TSR3, TACC3, CNOT3, SRSF2, WIPI2, STXBP2, BAK1, ABHD14B, CCDC124, MRPL34, HPCAL1, RNASEH2C, E2F4,
MOB2, RPL28, NPM3, DPP7, CDC20, UPF1, TWF2, CENPB, SCGB1C2, PRPF31, UCN, RPL7A, CD2BP2, NFE2, KHDC1P1, AXIN1, RPS10, KIF22, GNB2, GFI1B, SZRD1, CHAF1A, TPRX1, TREML1, MCM2,
PPBPP2, PRAMEF9, HNRNPCL1, CYP2F2P, KIAA2013, ARMC6, TTLL12, RP11-1180F24.1, RBM14, COMMD7, MBD3, RNF167, H2AC6, HEXIM2, CDC37, PRPF19, PMPCA, SCGB1C1, ALYREF, BRAT1, GATAD2A, RCC1L, DAXX, IMPDH1, DHX37,
NUP210, CABP5, NT5C, PES1, UBXN1, IRAK1, SPX, POLD2, LSM4, ELAC2, ZNF581, PF4V1, BCKDK, RSAD1, ACD, EIF4H, AC012314.1, AC012314.2, AC012314.3, AC012314.4, AC012314.5, AC012314.6, EIF3B, KHDC1L, ADAT3,
NOC4L, PDCD2L, CCM2, DDX28, LYL1, CCND3, LMAN2, TUSC2, APH1A, BRMS1, CNPY3, DUSP22, SCAND1, H2AC19, THOP1, GPX1, VPS51, FARSA, SMPD4, CCNE1, NUP62, PHB1, RNF40, RITA1, RBM15B
